Mannose metabolism
Homo sapiens, PANTHER Pathway, Enrichment Map gene sets

Identifier: P02752

Genes (6):
GMDS, GMPPA, GMPPB, MPI, PMM1, PMM2
